Organism: Homo sapiens
Source: miEAA, GO Annotations indirect mature

microRNAs (31):
- hsa-miR-1179
- hsa-miR-1185-5p
- hsa-miR-1224-5p
- hsa-miR-140-3p
- hsa-miR-196b-5p
- hsa-miR-203a-3p
- hsa-miR-224-3p
- hsa-miR-320b
- hsa-miR-3605-5p
- hsa-miR-3649
- hsa-miR-3650
- hsa-miR-3662
- hsa-miR-3679-5p
- hsa-miR-3915
- hsa-miR-4321
- hsa-miR-4689
- hsa-miR-4781-5p
- hsa-miR-5009-3p
- hsa-miR-510-3p
- hsa-miR-5193
- hsa-miR-522-3p
- hsa-miR-526b-5p
- hsa-miR-562
- hsa-miR-574-5p
- hsa-miR-660-3p
- hsa-miR-6791-3p
- hsa-miR-6829-3p
- hsa-miR-6858-5p
- hsa-miR-6867-5p
- hsa-miR-6881-3p
- hsa-miR-877-3p

microRNA set: L-ascorbate:sodium symporter activity (GO:0008520)
